Usher Syndrome, Type III
Homo sapiens, Enrichr library DisGeNET

Set type: genes associated with a disease
Resource: https://www.disgenet.org

Genes (12):
CLRN1 ABHD12 HARS1 MT-TS2 PCDH15 CLRN1-AS1 USH2A ISG15 CEP78 MYO7A GPR171 MED12L
